Organism: Homo sapiens
Source: GenCC gene-disease validity submissions

Genes (1):
- NAA10 (N-alpha-acetyltransferase 10, NatA catalytic subunit): strong (x-linked, Ambry Genetics); strong (x-linked, Labcorp Genetics (formerly Invitae)) PMID:21700266 PMID:24408909; supportive (x-linked, Orphanet) PMID:21700266; definitive (x-linked, G2P) PMID:21700266

Disease: Ogden syndrome
Identifier: MONDO:0010457
